# GOBP_MITOCHONDRIAL_DNA_REPLICATION

Organism: Homo sapiens
Source: MSigDB 2026.2.Hs, GO biological process

mitochondrial DNA replication

Members (14):
- LIG3 (DNA ligase 3)
- POLG2 (DNA polymerase gamma 2, accessory subunit)
- MGME1 (mitochondrial genome maintenance exonuclease 1)
- PRIMPOL (primase and DNA directed polymerase)
- RNASEH1 (ribonuclease H1)
- RRM1 (ribonucleotide reductase catalytic subunit M1)
- TWNK (twinkle mtDNA helicase)
- POLG (DNA polymerase gamma, catalytic subunit)
- RRM2B (ribonucleotide reductase regulatory TP53 inducible subunit M2B)
- POLRMT (RNA polymerase mitochondrial)
- DNA2 (DNA replication helicase/nuclease 2)
- ENDOG (endonuclease G)
- METTL4 (methyltransferase 4, N6-adenosine)
- SSBP1 (single stranded DNA binding protein 1)

Exact source: GO:0006264
